# decreased vegetative cell population viability

Organism: Schizosaccharomyces pombe
Source: PomBase single-locus phenotype annotations

A vegetative cell population phenotype in which a lower than normal proportion of cells is viable. In High Throughput Phenotyping this is typically assessed using phloxine as a dye.

Genes whose perturbation gives this phenotype (167):
- acb1: acb1delta (deletion, cell growth assay) PMID:35658118
- adh1: adh1delta (deletion, cell growth assay) PMID:34984977
- apl1: apl1delta (deletion, cell viability assay) PMID:34984977
- apl3: apl3delta (deletion, cell viability assay) PMID:34984977
- ast1 (XP-G family protein ast1): ast1delta (deletion, cell viability assay) PMID:34984977
- atg1801: atg1801delta (deletion, cell viability assay) PMID:34984977
- atg2: atg2delta (deletion, cell viability assay) PMID:34984977
- bem46: bem46delta (deletion, cell viability assay) PMID:34984977
- car2: car2delta (deletion, cell viability assay) PMID:34984977
- cdb4: cdb4delta (deletion, cell viability assay) PMID:34984977
- clg1: clg1delta (deletion, cell growth assay) PMID:34984977; clg1delta (deletion, cell viability assay) PMID:34984977
- cmk2: cmk2delta (deletion, cell viability assay) PMID:34984977
- cpc2: cpc2delta (deletion, cell growth assay) PMID:39379376
- cps3: cps3delta (deletion, cell growth assay) PMID:34984977
- cqd1 (ABC1 kinase family protein): cqd1delta (deletion, cell viability assay) PMID:34984977
- cue2: cue2delta (deletion, cell viability assay) PMID:34984977
- cwf14: cwf14-1 (disruption, Not assayed or wild type, cell growth assay) PMID:41227381
- dad2: dad2delta (deletion, cell growth assay) PMID:34984977
- dfg502: dfg502delta (deletion, cell viability assay) PMID:34984977
- dpe1: dpe1delta (deletion, cell viability assay) PMID:34984977
- dpe2: dpe2delta (deletion, cell viability assay) PMID:34984977
- dri1: dri1delta (deletion, cell growth assay) PMID:34984977
- duf89 (cobalt/nickel-dependent phosphatase): duf89delta (deletion, cell viability assay) PMID:34984977
- duf8901: duf8901delta (deletion, cell viability assay) PMID:34984977
- elp1: elp1delta (deletion, cell growth assay) PMID:34984977
- elp3: elp3delta (deletion, cell growth assay) PMID:34984977
- elp6: elp6delta (deletion, cell growth assay) PMID:34984977
- ess1: ess1delta (deletion, cell viability assay) PMID:34984977
- exg1: exg1delta (deletion, cell growth assay) PMID:34984977; exg1delta (deletion, cell viability assay) PMID:34984977
- exg3: exg3delta (deletion, cell viability assay) PMID:34984977
- fsh2: fsh2delta (deletion, cell viability assay) PMID:34984977
- git3: git3delta (deletion, cell growth assay) PMID:34984977
- gld1 (glycerol dehydrogenase Gld1): gld1delta (deletion, cell viability assay) PMID:34984977
- gpd1: gpd1delta (deletion, cell growth assay) PMID:34984977
- gpd2 (glycerol-3-phosphate dehydrogenase Gpd2): gpd2delta (deletion, cell growth assay) PMID:34984977
- gpx1: gpx1delta (deletion, cell viability assay) PMID:34984977
- gsk3: gsk3delta (deletion, cell viability assay) PMID:34984977
- gyp3: gyp3delta (deletion, cell viability assay) PMID:34984977
- hdd1: hdd1delta (deletion, cell viability assay) PMID:34984977
- hgh1: hgh1delta (deletion, cell viability assay) PMID:34984977
- hsp104: hsp104delta (deletion, cell growth assay) PMID:34984977; hsp104delta (deletion, cell viability assay) PMID:34984977
- hsp9: hsp9delta (deletion, cell viability assay) PMID:34984977
- hsr1: hsr1delta (deletion, cell viability assay) PMID:34984977
- hxk1: hxk1delta (deletion, cell viability assay) PMID:34984977
- ifs1: ifs1delta (deletion, cell viability assay) PMID:34984977
- img2: img2delta (deletion, cell growth assay) PMID:34984977; img2delta (deletion, cell viability assay) PMID:34984977
- kgd1: kgd1delta (deletion, cell growth assay) PMID:34984977
- lcf1: lcf1delta (deletion, cell growth assay) PMID:34984977
- mde6: mde6delta (deletion, cell viability assay) PMID:34984977
- mef2: gfm2delta (deletion, cell growth assay) PMID:34984977; gfm2delta (deletion, cell viability assay) PMID:34984977
- meu34: meu34delta (deletion, cell viability assay) PMID:34984977
- mib1: mib1delta (deletion, cell viability assay) PMID:34984977
- mis4: mis4-450 (amino_acid_mutation, Not assayed or wild type, cell growth assay) PMID:39916665
- mpa1: mpa1delta (deletion, cell viability assay) PMID:34984977
- mrc1 (claspin): mrc1delta (deletion, cell viability assay) PMID:34984977
- mrpl1: mrpl1delta (deletion, cell growth assay) PMID:34984977
- mrpl39: mrpl39delta (deletion, cell growth assay) PMID:34984977
- msh3: msh3delta (deletion, cell viability assay) PMID:34984977
- mtg1: mtg1delta (deletion, cell growth assay) PMID:34984977
- mug151: mug151delta (deletion, cell viability assay) PMID:34984977
- mug51: whr1delta (deletion, cell viability assay) PMID:34984977
- ncRNA.1343: ncRNA-1343delta (deletion, cell growth assay) PMID:34984977; ncRNA-1343delta (deletion, cell viability assay) PMID:34984977
- oga1: oga1delta (deletion, cell growth assay) PMID:34984977
- osr1: osr1delta (deletion, cell viability assay) PMID:34984977
- oxr1: oxr1delta (deletion, cell viability assay) PMID:34984977
- pdb1: pdb1delta (deletion, cell growth assay) PMID:34984977
- pdc202: pdc202delta (deletion, cell viability assay) PMID:34984977
- pef1: pef1delta (deletion, cell growth assay) PMID:34984977
- pek1: pek1delta (deletion, cell growth assay) PMID:34984977
- pfl8: pfl8delta (deletion, cell viability assay) PMID:34984977
- php2: php2delta (deletion, cell growth assay) PMID:34984977; php2delta (deletion, cell viability assay) PMID:34984977
- php3: php3delta (deletion, cell growth assay) PMID:34984977
- pht1: pht1delta (deletion, cell growth assay) PMID:34984977
- plb1: plb1delta (deletion, cell growth assay) PMID:34984977; plb1delta (deletion, cell viability assay) PMID:34984977
- pnc1: pnc1delta (deletion, cell viability assay) PMID:34984977
- ppr4: ppr4delta (deletion, cell growth assay) PMID:34984977; ppr4delta (deletion, cell viability assay) PMID:34984977
- pyp1: pyp1delta (deletion, cell growth assay) PMID:34984977
- rdl2: rdl2delta (deletion, cell growth assay) PMID:34984977; rdl2delta (deletion, cell viability assay) PMID:34984977
- reb1: reb1delta (deletion, cell growth assay) PMID:34984977
- rho2: rho2delta (deletion, cell viability assay) PMID:34984977
- rnf13 (RING finger protein): rnf13delta (deletion, cell viability assay) PMID:34984977
- rpl29 (60S ribosomal protein eL29 RPL29): rpl29delta (deletion, cell viability assay) PMID:34984977
- rpl3202: rpl3202delta (deletion, cell growth assay) PMID:34984977
- rps1502 (40S ribosomal protein uS19): rps1502delta (deletion, cell growth assay) PMID:34984977
- rps2402 (40S ribosomal protein eS24): rps2402delta (deletion, cell growth assay) PMID:34984977
- rrf1: rrf1delta (deletion, cell growth assay) PMID:34984977
- rst2: rst2delta (deletion, cell growth assay) PMID:34984977
- sce3: sce3delta (deletion, cell viability assay) PMID:34984977
- sck1 (serine/threonine protein kinase S6K family Sck1): sck1delta (deletion, cell viability assay) PMID:34984977
- sck2: sck2delta (deletion, cell growth assay) PMID:34984977; sck2delta (deletion, cell viability assay) PMID:34984977
- sdh1: sdh1delta (deletion, cell growth assay) PMID:34984977; sdh1delta (deletion, cell viability assay) PMID:34984977
- sdh2: sdh2delta (deletion, cell viability assay) PMID:34984977
- sds23: sds23delta (deletion, cell viability assay) PMID:34984977
- shd1: shd1delta (deletion, cell growth assay) PMID:34984977
- SPNCRNA.3461: SPNCRNA.3461delta (deletion, cell growth assay) PMID:34984977
- SPNCRNA.4472: SPNCRNA.4472delta (deletion, cell growth assay) PMID:34984977
- SPNCRNA.5296: SPNCRNA.5296delta (deletion, cell growth assay) PMID:34984977
- SPNCRNA.5916: SPNCRNA.5916delta (deletion, cell growth assay) PMID:34984977
- SPOM_SPAC1071.09C: djc9delta (deletion, cell viability assay) PMID:34984977
- SPOM_SPAC10F6.14C: SPAC10F6.14cdelta (deletion, cell viability assay) PMID:34984977
- SPOM_SPAC17H9.06C: SPAC17H9.06cdelta (deletion, cell viability assay) PMID:34984977
- SPOM_SPAC19B12.07C: SPAC19B12.07cdelta (deletion, cell viability assay) PMID:34984977
- SPOM_SPAC227.17C: rea1delta (deletion, cell growth assay) PMID:34984977
- SPOM_SPAC23C4.09C: SPAC23C4.09cdelta (deletion, cell viability assay) PMID:34984977
- SPOM_SPAC23G3.05C: rax1delta (deletion, cell viability assay) PMID:34984977
- SPOM_SPAC25A8.03C: SPAC25A8.03cdelta (deletion, cell viability assay) PMID:34984977
- SPOM_SPAC2F3.18C: SPAC2F3.18cdelta (deletion, cell viability assay) PMID:34984977
- SPOM_SPAC3A11.11C: SPAC3A11.11cdelta (deletion, cell viability assay) PMID:34984977
- SPOM_SPAC3G6.05: mpv17delta (deletion, cell viability assay) PMID:34984977
- SPOM_SPAC3H1.08C: SPAC3H1.08cdelta (deletion, cell growth assay) PMID:34984977
- SPOM_SPAC4H3.04C: SPAC4H3.04cdelta (deletion, cell viability assay) PMID:34984977
- SPOM_SPAC521.03: SPAC521.03delta (deletion, cell viability assay) PMID:34984977
- SPOM_SPAC652.01: SPAC652.01delta (deletion, cell viability assay) PMID:34984977
- SPOM_SPAC694.02: SPAC694.02delta (deletion, cell viability assay) PMID:34984977
- SPOM_SPAC6F6.13C: SPAC6F6.13cdelta (deletion, cell viability assay) PMID:34984977
- SPOM_SPAC6G10.10C: SPAC6G10.10cdelta (deletion, cell viability assay) PMID:34984977
- SPOM_SPAC823.09C: SPAC823.09cdelta (deletion, cell viability assay) PMID:34984977
- SPOM_SPACUNK4.13C: ola2delta (deletion, cell viability assay) PMID:34984977
- SPOM_SPACUNK4.17 (NAD-binding dehydrogenase family protein): SPACUNK4.17delta (deletion, cell viability assay) PMID:34984977
- SPOM_SPAP27G11.12: hid3delta (deletion, cell viability assay) PMID:34984977
- SPOM_SPAPB24D3.08C: SPAPB24D3.08cdelta (deletion, cell viability assay) PMID:34984977
- SPOM_SPBC119.16C: den11delta (deletion, cell viability assay) PMID:34984977
- SPOM_SPBC14C8.15: SPBC14C8.15delta (deletion, cell growth assay) PMID:34984977; SPBC14C8.15delta (deletion, cell viability assay) PMID:34984977
- SPOM_SPBC14F5.10C: SPBC14F5.10cdelta (deletion, cell viability assay) PMID:34984977
- SPOM_SPBC1539.02: SPBC1539.02delta (deletion, cell viability assay) PMID:34984977
- SPOM_SPBC16H5.14C: SPBC16H5.14cdelta (deletion, cell viability assay) PMID:34984977
- SPOM_SPBC18H10.05: SPBC18H10.05delta (deletion, cell viability assay) PMID:34984977
- SPOM_SPBC20F10.03: SPBC20F10.03delta (deletion, cell viability assay) PMID:34984977
- SPOM_SPBC215.06C (LYHRT family protein): SPBC215.06cdelta (deletion, cell viability assay) PMID:34984977
- SPOM_SPBC428.15: SPBC428.15delta (deletion, cell viability assay) PMID:34984977
- SPOM_SPBP22H7.04: mrx15delta (deletion, cell growth assay) PMID:34984977; mrx15delta (deletion, cell viability assay) PMID:34984977
- SPOM_SPBP8B7.31: SPBP8B7.31delta (deletion, cell viability assay) PMID:34984977
- SPOM_SPCC126.12: SPCC126.12delta (deletion, cell viability assay) PMID:34984977
- SPOM_SPCC1494.08C (uncharacterized protein): SPCC1494.08cdelta (deletion, cell growth assay) PMID:34984977
- SPOM_SPCC24B10.18: SPCC24B10.18delta (deletion, cell viability assay) PMID:34984977
- SPOM_SPCC320.03: rgt1delta (deletion, cell viability assay) PMID:34984977
- SPOM_SPCC4G3.12C: SPCC4G3.12cdelta (deletion, cell growth assay) PMID:34984977
- SPOM_SPCC5E4.10C: saf6delta (deletion, cell viability assay) PMID:34984977
- SPOM_SPCC63.06: wdr89delta (deletion, cell growth assay) PMID:34984977; wdr89delta (deletion, cell viability assay) PMID:34984977
- SPOM_SPCC736.13: SPCC736.13delta (deletion, cell viability assay) PMID:34984977
- SPOM_SPCC794.03: SPCC794.03delta (deletion, cell viability assay) PMID:34984977
- SPOM_SPCP31B10.02: SPCP31B10.02delta (deletion, cell viability assay) PMID:34984977
- SPOM_SPNCRNA.1119: SPNCRNA.1119delta (deletion, cell growth assay) PMID:34984977
- SPOM_SPNCRNA.1234: SPNCRNA.1234delta (deletion, cell growth assay) PMID:34984977
- SPOM_SPNCRNA.175: SPNCRNA.175delta (deletion, cell viability assay) PMID:34984977
- SPOM_SPNCRNA.189: SPNCRNA.189delta (deletion, cell growth assay) PMID:34984977
- SPOM_SPNCRNA.311 (ncRNA): SPNCRNA.311delta (deletion, cell growth assay) PMID:34984977
- SPOM_SPNCRNA.603: SPNCRNA.603delta (deletion, cell growth assay) PMID:34984977
- SPOM_SPNCRNA.941 (ncRNA): SPNCRNA.236delta145-922 (partial_nucleotide_deletion, cell growth assay) PMID:34984977
- SPOM_SPNCRNA.989: SPNCRNA.989delta (deletion, cell growth assay) PMID:34984977; SPNCRNA.989delta (deletion, cell viability assay) PMID:34984977
- SPOM_SPNCRNA.993: SPNCRNA.993delta (deletion, cell growth assay) PMID:34984977
- sym1: sym1delta (deletion, cell viability assay) PMID:34984977
- tfs1: tfs1delta (deletion, cell viability assay) PMID:34984977
- tif308: tif308delta (deletion, cell growth assay) PMID:34984977
- tif310: tif310delta (deletion, cell growth assay) PMID:34984977
- tlc4: tlc4delta (deletion, cell growth assay) PMID:34984977; tlc4delta (deletion, cell viability assay) PMID:34984977
- tor1 (TORC2 serine/threonine protein kinase Tor1): tor1delta (deletion, cell growth assay) PMID:34984977
- tpp1: tpp1delta (deletion, cell growth assay) PMID:34984977
- tps3: tps3delta (deletion, cell viability assay) PMID:34984977
- tyw1: tyw1delta (deletion, cell viability assay) PMID:34984977
- uvi15: uvi15delta (deletion, cell viability assay) PMID:34984977
- vta1: vta1delta (deletion, cell viability assay) PMID:34984977
- wdr44: wdr44delta (deletion, cell growth assay) PMID:34984977
- wee1: wee1delta (deletion, cell viability assay) PMID:34984977
- wis1: wis1delta (deletion, cell growth assay) PMID:34984977
- xpa1: xpa1delta (deletion, cell viability assay) PMID:34984977
- zng1: zng1delta (deletion, cell viability assay) PMID:34984977

Further genes annotated to more specific terms (14):
bot1, cmr2, ksp1, pka1, ppi1, prl9, SPNCRNA.4302, SPNCRNA.5036, SPNCRNA.5040, SPNCRNA.7506, SPNCRNA.7507, SPNCRNA.7767, SPOM_SPBC18E5.10, SPOM_SPNCRNA.253

Identifier: FYPO:0009007
Synonyms: decreased cell population viability during vegetative growth
Parent terms: is a cell population viability
Child terms with annotated genes: decreased vegetative cell population viability on galactose carbon source (15); decreased vegetative cell population viability on glycerol carbon source (3); decreased vegetative cell population viability on xylose carbon source (22)
